# NONHSAG012498

Organism: Homo sapiens
Source: miEAA, NPInter mature

microRNAs (22):
- hsa-miR-10a-3p
- hsa-miR-10b-3p
- hsa-miR-139-3p
- hsa-miR-145-3p
- hsa-miR-184
- hsa-miR-185-3p
- hsa-miR-199a-5p
- hsa-miR-199b-5p
- hsa-miR-216a-3p
- hsa-miR-27b-3p
- hsa-miR-31-5p
- hsa-miR-3681-3p
- hsa-miR-4306
- hsa-miR-4644
- hsa-miR-485-3p
- hsa-miR-490-3p
- hsa-miR-501-3p
- hsa-miR-502-5p
- hsa-miR-503-3p
- hsa-miR-5195-3p
- hsa-miR-6884-5p
- hsa-miR-744-3p
